GO term: polar microtubule
Species: Drosophila melanogaster
Database: Gene Ontology annotations
Description: Any of the spindle microtubules that come from each pole and overlap at the spindle midzone. This interdigitating structure consisting of antiparallel microtubules is responsible for pushing the poles of the spindle apart.
Identifier: GO:0005827
Synonyms: pole-to-pole microtubule
Parent terms: is a spindle microtubule; part of spindle pole
Aspect: cellular component
Evidence codes: IDA direct assay

Genes annotated directly (2):
- mei-38 (meiotic 38): located in, IDA PMID:18757915
- chb (chromosome bows): located in, IDA PMID:10899121
